Organism: Sus scrofa
Source: Gene Ontology annotations
Aspect: biological process
Evidence codes: IBA biological aspect of ancestor; IEA electronic annotation; ISS sequence or structural similarity

Genes annotated directly (6):
- MDFIC2 (MyoD family inhibitor domain containing 2): involved in, IBA
- DUSP19 (dual specificity phosphatase 19): involved in, IBA
- IGF1R (insulin like growth factor 1 receptor): involved in, ISS
- MDFIC (MyoD family inhibitor domain containing): involved in, IBA; IEA
- RAP2B (RAP2B, member of RAS oncogene family): involved in, ISS
- MDFI (MyoD family inhibitor): involved in, IBA

Genes annotated directly: involved in, IEA (9):
- COPS5 (COP9 signalosome subunit 5)
- EPHB1 (EPH receptor B1)
- F2RL1 (F2R like trypsin receptor 1)
- MAPK8IP1 (mitogen-activated protein kinase 8 interacting protein 1)
- MAPK8IP2 (mitogen-activated protein kinase 8 interacting protein 2)
- PHLPP1 (PH domain and leucine rich repeat protein phosphatase 1)
- RAP2A (RAP2A, member of RAS oncogene family)
- SH3RF2 (SH3 domain containing ring finger 2)
- TRAF2 (TNF receptor associated factor 2)

Further genes annotated to more specific terms (68):
AGER, AIDA, APP, AXIN1, CCL19, CCN2, CYLD, DAB2IP, DACT1, DKK1, DUSP10, DUSP22, DUSP3, DVL2, DVL3, EDAR, EDN1, EPHA4, ERBB2, ERBB3, ERN1, ERN2, FGF19, FKTN, FZD10,
GADD45A, GPS2, HDAC3, HIPK2, KLHL31, LOC102165807, MAP3K10, MAP3K11, MAP3K5, MAP4K2, MBIP, MEN1, MFHAS1, MTURN, NCOR1, PJA2, PTK2B, RASSF2, RGS2, RIPK1, RNF13, SH3RF1, SH3RF3, SLAMF1, TAOK1,
TAOK2, TAOK3, TIRAP, TLR3, TLR9, TNF, TNFRSF11A, TNFRSF19, TNIK, TRAF4, TRAF6, TRIB1, UNC5CL, WNT16, WNT5A, WNT7A, XIAP, ZNF622

GO term: regulation of JNK cascade
Any process that modulates the frequency, rate or extent of signal transduction mediated by the JNK cascade.
Identifier: GO:0046328
Parent terms: is a regulation of MAPK cascade
Regulates: regulates JNK cascade
Child terms with annotated genes: negative regulation of JNK cascade (16); positive regulation of JNK cascade (57)
